Organism: Homo sapiens
Source: Enrichr library Rummagene kinases
Set type: gene sets mined from supplementary tables of open-access papers
Resource: https://rummagene.com/

Genes (10):
- BCL2 (BCL2 apoptosis regulator)
- CDK6 (cyclin dependent kinase 6)
- FGF2 (fibroblast growth factor 2)
- ITGA3 (integrin subunit alpha 3)
- KIT (KIT proto-oncogene, receptor tyrosine kinase)
- LAMA2 (laminin subunit alpha 2)
- LAMC2 (laminin subunit gamma 2)
- PDGFRB (platelet derived growth factor receptor beta)
- PRKCA (protein kinase C alpha)
- VEGFC (vascular endothelial growth factor C)

Set: PMC6680049-41419 2019 1821 MOESM1 ESM.docx-3-differentially Expressed PI3K AKT Members 3 AKT1
Study: PMC6680049
